# microbody lumen

Organism: Homo sapiens
Source: Harmonizome dataset GO Cellular Component Annotations 2025
Set type: cellular component
Association: gene-cellular component associations from curated gene annotations
Measurement: association by literature curation

The volume enclosed by the membranes of a microbody. (Gene Ontology, GO_0031907)

Genes (51):
- ECI2 (enoyl-CoA delta isomerase 2)
- SYCP2 (synaptonemal complex protein 2)
- PHYH (phytanoyl-CoA 2-hydroxylase)
- HMGCL (3-hydroxy-3-methylglutaryl-CoA lyase)
- TYSND1 (trypsin like peroxisomal matrix peptidase 1)
- PEX7 (peroxisomal biogenesis factor 7)
- HAO2 (hydroxyacid oxidase 2)
- MLYCD (malonyl-CoA decarboxylase)
- AGXT (alanine--glyoxylate aminotransferase)
- ACOX2 (acyl-CoA oxidase 2)
- CROT (carnitine O-octanoyltransferase)
- DAO (D-amino acid oxidase)
- ATM (ATM serine/threonine kinase)
- ACOXL (acyl-CoA oxidase like)
- FABP1 (fatty acid binding protein 1)
- GRHPR (glyoxylate and hydroxypyruvate reductase)
- ACOT8 (acyl-CoA thioesterase 8)
- CRAT (carnitine O-acetyltransferase)
- ACOT4 (acyl-CoA thioesterase 4)
- NUDT7 (nudix hydrolase 7)
- ABCD3 (ATP binding cassette subfamily D member 3)
- BAAT (bile acid-CoA:amino acid N-acyltransferase)
- NANOS2 (nanos C2HC-type zinc finger 2)
- ACOT2 (acyl-CoA thioesterase 2)
- NUDT12 (nudix hydrolase 12)
- LONP2 (lon peptidase 2, peroxisomal)
- CRYM (crystallin mu)
- GSTK1 (glutathione S-transferase kappa 1)
- PIPOX (pipecolic acid and sarcosine oxidase)
- GLYAT (glycine-N-acyltransferase)
- KRTAP11-1 (keratin associated protein 11-1)
- ACOX3 (acyl-CoA oxidase 3, pristanoyl)
- HAO1 (hydroxyacid oxidase 1)
- DHRS4 (dehydrogenase/reductase 4)
- NUDT19 (nudix hydrolase 19)
- POMC (proopiomelanocortin)
- PEX5 (peroxisomal biogenesis factor 5)
- IDE (insulin degrading enzyme)
- PRDX5 (peroxiredoxin 5)
- ACOX1 (acyl-CoA oxidase 1)
- AMACR (alpha-methylacyl-CoA racemase)
- DDO (D-aspartate oxidase)
- PAOX (polyamine oxidase)
- AGPS (alkylglycerone phosphate synthase)
- GNPAT (glyceronephosphate O-acyltransferase)
- ECH1 (enoyl-CoA hydratase 1)
- HSD17B4 (hydroxysteroid 17-beta dehydrogenase 4)
- EHHADH (enoyl-CoA hydratase and 3-hydroxyacyl CoA dehydrogenase)
- ACAA1 (acetyl-CoA acyltransferase 1)
- IDH1 (isocitrate dehydrogenase (NADP(+)) 1)
- EPHX2 (epoxide hydrolase 2)

Link: http://amigo.geneontology.org/amigo/term/GO:0031907
